CNOT9 (Homo sapiens): relations recorded in MSigDB transcription factor motif sets

CNOT9 has its expression controlled by AHR; E2F1; E2F4; EGR2; ESRRA; HIF1A; HNF4A; NR2F2; NRF1; PITX2; PPARA; PPARG; RB1; SP1; TCF3; TFDP1; TFDP2; ZEB1.